Organism: Arabidopsis thaliana
Source: Gene Ontology annotations
Aspect: biological process
Evidence codes: IBA biological aspect of ancestor; IDA direct assay; IEA electronic annotation; IMP mutant phenotype

Genes annotated directly (7):
- AT3G07930 (DNA glycosylase superfamily protein): involved in, IMP PMID:37278489
- AT3G12040 (DNA-3-methyladenine glycosylase (MAG)): involved in, IEA; IBA
- AT4G12740: involved in, IEA; IBA
- ATNTH1 (DNA glycosylase superfamily protein): acts upstream of or within, IDA PMID:19372224 | involved in, IDA PMID:11094978; IEA
- MMH-1 (MUTM homolog-1): involved in, IEA; IBA
- NTH2 (endonuclease III 2): acts upstream of or within, IDA PMID:19372224 | involved in, IEA
- UNG (uracil dna glycosylase): involved in, IMP PMID:37278489; IEA

Genes annotated directly: involved in, IEA (19):
- AT1G13635 (DNA glycosylase superfamily protein)
- AT1G15970 (DNA glycosylase superfamily protein)
- AT1G19480 (DNA glycosylase superfamily protein)
- AT1G75090 (DNA glycosylase superfamily protein)
- AT1G75230 (DNA glycosylase superfamily protein)
- AT1G80850 (DNA glycosylase superfamily protein)
- AT3G12710 (DNA glycosylase superfamily protein)
- AT3G47830 (DNA glycosylase superfamily protein)
- AT3G50880 (DNA glycosylase superfamily protein)
- AT5G26680 (5'-3' exonuclease family protein)
- AT5G44680 (DNA glycosylase superfamily protein)
- AT5G57970 (DNA glycosylase superfamily protein)
- ATXRCC1
- DME
- DML1 (demeter-like 1)
- DML2 (demeter-like 2)
- DML3 (demeter-like protein 3)
- OGG1 (8-oxoguanine-DNA glycosylase 1)
- Pol{lambda} (DNA polymerase lambda (POLL))

Genes annotated directly: involved in, IBA (4):
ARP, AT3G48425, AT3G14890, AT4G36050

Further genes annotated to more specific terms (3):
AT5G63960, TIL1, TIL2

GO term: base-excision repair
In base excision repair, an altered base is removed by a DNA glycosylase enzyme, followed by excision of the resulting sugar phosphate. The small gap left in the DNA helix is filled in by the sequential action of DNA polymerase and DNA ligase.
Identifier: GO:0006284
Synonyms: BER
Parent terms: is a DNA repair
Child terms with annotated genes: base-excision repair, AP site formation (6); base-excision repair, gap-filling (4)
